Organism: Homo sapiens
Source: Harmonizome dataset DISEASES Text-mining Gene-Disease Association Evidence Scores
Set type: disease
Association: gene-disease associations from automated text-mining of biomedical literature
Measurement: association by text-mining

Genes (41):
POMT1, DAG1, FKTN, POMT2, FKRP, POMGNT1, MGAT4C, LAMA2, CRPPA, ALG1, RXYLT1, B3GNT1, DPM3, LARGE1, SGCA, DMD, MGAT5B, GMPPB, B3GALNT2, MGAT5, B3GALNT1, DPM1, COL4A1, C1QBP, WWP1,
SYNM, LARGE2, GLG1, ADGRG1, NOTO, LAMB2, MPI, ANO5, NCAN, PMM2, FOXG1, PAFAH1B1, GNE, RICTOR, CAPN3, CAV3

Gene set: walker-warburg syndrome
OMIM mapping confirmed by DO. [SN]. (Human Disease Ontology, DOID_0050560)
